Relations of Homo sapiens TMEM150A in MSigDB transcription factor motif sets, through Pathway Commons

TMEM150A has its expression controlled by E2F1; HNF1A; HNF4A; MYOD1; PITX2; RREB1; SP1; TCF3; VDR; ZEB1; ZIC2.